Diseases of esophagus
Homo sapiens, Enrichr library PheWeb 2019

Set type: genes mapped to variants associated with a trait
Resource: http://pheweb.sph.umich.edu/

Genes (35):
PKN2 GPR141 COX7C IL1RAPL1 KCNN2 MAK KNSTRN PROKR2 HLA-DRB1 NWD2 ARHGAP11B SMIM14 ZFP64 SUMO1 TENM3 GPR37 RP11-637O19.3 NF2 AC079354.1 EPDR1 XXYLT1 THOC5 MYCN PLPPR4 TMEM14B
FAM169BP FAXC SCN2A MMS22L PITX2 CNTN4 SYCP2L NIPSNAP1 CDC73 ARHGEF26
